Set: PMC7229291-mmc1.docx-0-RPS6KA6 RPS6KA6
Species: Homo sapiens
Database: Enrichr library Rummagene kinases
Study: PMC7229291
Set type: gene sets mined from supplementary tables of open-access papers
Resource: https://rummagene.com/

Genes (49):
RPS6KC1, RTN3, RYR2, RYR3, SCAF4, SCFD2, SCGN, SCIN, SCN3A, SCNM1, SCUBE2, SEPTIN10, SGO2, SH2D4B, SHANK1, SLC13A2, SLC40A1, SLC9A7, SMURF1, SNX18, SNX29, SNX29P2, SNX32, SORBS1, SORCS1,
SPATA20, SPATA31E1, ST6GALNAC3, STAC2, SULT4A1, SUN5, SYK, SYNRG, SYT15, SYT15B, TAS1R3, TAS2R19, TAS2R20, TAS2R30, TAS2R31, TAS2R33, TAS2R36, TAS2R41, TAS2R43, TAS2R45, TAS2R46, TAS2R50, TBC1D31, TBX15
